# ADAR

Organism: Homo sapiens
Source: miEAA, NPInter mature

microRNAs (99):
hsa-miR-18a-3p, hsa-miR-3189-3p, hsa-miR-888-3p, hsa-miR-548d-3p, hsa-miR-376a-3p, hsa-miR-1288-3p, hsa-miR-205-5p, hsa-miR-3131, hsa-miR-1321, hsa-miR-326, hsa-miR-4735-5p, hsa-miR-1226-3p, hsa-miR-34c-5p, hsa-miR-4262, hsa-miR-302d-3p, hsa-miR-218-1-3p, hsa-miR-1908-5p, hsa-miR-367-3p, hsa-miR-432-3p, hsa-miR-4309, hsa-miR-342-3p, hsa-miR-1306-3p, hsa-miR-1184, hsa-miR-10b-3p, hsa-miR-130a-3p,
hsa-miR-623, hsa-miR-129-2-3p, hsa-miR-145-3p, hsa-miR-185-3p, hsa-miR-455-3p, hsa-miR-938, hsa-miR-3198, hsa-miR-379-3p, hsa-miR-615-3p, hsa-miR-597-5p, hsa-miR-500b-5p, hsa-miR-18b-5p, hsa-miR-548e-3p, hsa-miR-365a-3p, hsa-miR-1283, hsa-miR-2114-3p, hsa-miR-331-3p, hsa-miR-548f-3p, hsa-miR-129-5p, hsa-miR-125a-3p, hsa-miR-422a, hsa-miR-449b-3p, hsa-miR-589-3p, hsa-miR-125b-5p, hsa-miR-362-5p,
hsa-miR-365b-3p, hsa-miR-346, hsa-miR-4328, hsa-miR-15a-3p, hsa-miR-15b-3p, hsa-miR-4292, hsa-miR-5195-3p, hsa-miR-449a, hsa-miR-363-3p, hsa-miR-613, hsa-miR-1290, hsa-miR-663a, hsa-miR-23b-3p, hsa-miR-330-3p, hsa-miR-1207-3p, hsa-miR-21-3p, hsa-miR-548c-3p, hsa-miR-512-3p, hsa-miR-103a-2-5p, hsa-miR-3139, hsa-miR-616-3p, hsa-miR-551b-3p, hsa-miR-140-3p, hsa-miR-34a-3p, hsa-miR-384,
hsa-miR-212-5p, hsa-miR-3174, hsa-miR-4261, hsa-miR-27b-3p, hsa-miR-302c-3p, hsa-miR-1269a, hsa-miR-302a-3p, hsa-miR-488-3p, hsa-miR-149-3p, hsa-miR-1224-3p, hsa-miR-107, hsa-miR-3162-5p, hsa-miR-4319, hsa-miR-378a-3p, hsa-miR-302b-3p, hsa-miR-378b, hsa-miR-493-5p, hsa-miR-769-3p, hsa-miR-3164, hsa-miR-548a-3p, hsa-miR-188-3p, hsa-miR-625-3p, hsa-miR-378c, hsa-miR-498-5p
